microRNA set: GO0021587 cerebellum morphogenesis
Species: Mus musculus
Database: miEAA, miRWalk GO mature

microRNAs (2):
mmu-miR-34b-5p mmu-miR-30e-5p
